PMC10354099-41392 2023 1487 MOESM6 ESM.xlsx-Table S5 DEG List-shCREB1 DN
Homo sapiens, Enrichr library Rummagene signatures

Study: PMC10354099
Set type: gene sets mined from supplementary tables of open-access papers
Resource: https://rummagene.com/

Labelled down (285):
CA11, GRB7, PPP4R4, JDP2, SYT13, FCRLB, ALKBH2, POLD4, CPT1C, BEX2, PODXL2, ARHGAP9, RNF152, TENT5B, MTURN, SP6, IGFN1, ANKRD1, F2RL2, HDAC9, PYCR1, NIPAL1, CGB3, NRARP, ADAMTS6,
MAP7, LETM2, PSTPIP2, HNF4G, CYTH4, CGB2, BRSK1, APBB1, GATA2, ETNK2, FHL2, TEKTIP1, PARM1, ZG16B, TLCD5, PDE5A, DUSP28, SNPH, ZDHHC11, EDNRB, CMTM1, PPP1R1C, CGB1, ADAP2, CA9,
CD83, LAYN, KLF9, ADAMTS1, FAM229B, WTIP, MR1, FGF5, NREP, CGB7, ALDH1L2, RFTN1, INSYN2B, CCDC32, FST, NKX6-1, CILP2, IL7R, SEZ6L2, PLAC1, ICAM2, TNFAIP3, CGB5, COL12A1, PKDCC,
OSBPL6, TMEM171, IL11, NUTM2F, SERPINE1, PLEKHA4, ZSCAN20, PLD6, PLCXD2, NEXN, CXCL2, EFNA3, H2AC4, TAPBPL, TBXA2R, RRM2, CXCL1, KCNK2, PLAAT1, NUTM2G, BEND6, STC2, INHBE, CHAC1, PDXP,
PCK2, EDN1, STX11, RUNDC3B, TFEB, PMAIP1, SLIT2, CPA4, GSTM1, ARG2, LMTK3, CREB3L1, VAV1, ZDHHC11B, THBS1, SLC43A3, GPNMB, DIO2, RIMS2, SLITRK5, SAMD5, STK31, CTH, CRY2, MT2A,
H2AC8, PKIA, NOG, CAMK1, TMEM86B, KRT81, CYSRT1, RASSF4, RELT, HOXB9, FHL1, CCDC80, ANKAR, PARD6A, NUTM2B, ALPK1, ATF3, SLC3A2, LAMA3, IFRD1, ASTN1, CYFIP2, CYP1A1, ACBD7, CFAP251,
THAP2, DNAJC4, SOD3, PPAN, GADD45B, PDLIM3, TMEM71, RASD1, ROBO4, MMAA, BDNF, SEMA7A, CRYL1, LNX1, BAIAP3, BIRC2, MTHFD2, SPOCK1, SMAD9, RNF125, INPP5J, SLAMF7, DAW1, EPHA10, GPR85,
PPP1R15A, TCF7, CD33, BIRC3, CSRNP1, CATSPERT, LHX4, GDPD1, NUDT8, AARD, CATSPER1, ELMO1, L3MBTL4, DGAT2, PDGFRL, SPHK1, TXNIP, ESAM, LIMA1, NUTM2E, SLC4A4, DDIT3, ZBED3, WNT7B, HID1,
NR2F2, CD37, PLXNC1, MYB, NUTM2A, NTSR1, ARHGAP20, CXCL3, PTGS2, PPFIA3, PAGR1, MATN2, YPEL3, SCN9A, EGR1, SERTAD1, ZFAND4, LCP1, CGB8, CCDC15, KCNK1, LHB, RPGRIP1, HMGCL, GCNT1,
ADGRV1, HDX, DUSP10, MT1X, AOX1, RWDD2A, FOXA1, SLC27A2, ECM1, BEX1, CREB1, GSTM5, NUTM2D, VEPH1, TRIB3, GADD45A, SERPINA1, NR4A1, PSENEN, GPR19, SLC1A4, KCNH1, IL12A, ACSM4, SRXN1,
NAP1L5, JUNB, F8, CRISPLD1, PLAC8, PIERCE1, GLRX2, ATOH8, DCLK1, ST6GALNAC3, INHBA, HSPA12B, RELB, GPRASP1, APLN, ZFPL1, RGS2, HOMEZ, EME1, MPP4, NMRK1, PPAN-P2RY11, CCBE1, ZNF296, PLCH2,
HPCAL4, HES7, ZNF426, RRP36, UBE2L6, ZNF365, DNAJC12, KCNQ3, ALS2CL, SIGLEC6
